Disease: ovarian dysgenesis 3
Species: Homo sapiens
Database: Rat Genome Database disease ontology annotations
Description: A 46 XX gonadal dysgenesis that has material basis in homozygous mutation in the PSMC3IP gene on chromosome 17q12-q21.
Identifier: DOID:0080495
Synonyms: ODG3
Parent terms: is a autosomal recessive disease; is a 46 XX gonadal dysgenesis
Evidence codes: IAGP association of genotype and phenotype

Genes annotated directly (2):
- NRXN1 (neurexin 1): IAGP from ClinVar PMID:28492532
- PSMC3IP (PSMC3 interacting protein): IAGP from ClinVar; IAGP from OMIM; IAGP from ClinVar PMID:25741868; 1 more
